# ubiquitin-dependent endocytosis

Organism: Macaca mulatta
Source: Gene Ontology annotations
Aspect: biological process
Evidence codes: IBA biological aspect of ancestor; IEA electronic annotation

Endocytosis of a protein that requires the substrate to be modified by ubiquitination. Several plasma membrane proteins, including cell surface permeases and some receptors, are targeted for internalization by endocytosis, and are thereafter delivered to the vacuole or lysosome, where they are degraded.

Genes annotated directly (2):
- NEURL1B (neuralized E3 ubiquitin protein ligase 1B): involved in, IBA
- NEURL3 (neuralized E3 ubiquitin protein ligase 3): involved in, IBA

Genes annotated directly: involved in, IEA (4):
CBL, LRSAM1, IL10RA, EPS15

Identifier: GO:0070086
Synonyms: ubiquitin-mediated endocytosis
Parent terms: is a endocytosis; is a protein transport; is a protein localization to organelle; is a establishment of protein localization to organelle
